Organism: Rattus norvegicus
Source: Alliance of Genome Resources disease annotations
Evidence codes: IEA electronic annotation

Associated genes (1):
- Alb (albumin): marker via orthology, IEA based on ALB (Hsa)

Disease: esophageal varix
Dilated blood vessels in the ESOPHAGUS or GASTRIC FUNDUS that shunt blood from the portal circulation (PORTAL SYSTEM) to the systemic venous circulation. Often they are observed in individuals with portal hypertension (HYPERTENSION, PORTAL).
Identifier: DOID:112
Synonyms: bleeding esophageal varices; bleeding oesophageal varices; esophageal and gastric varices; esophageal varices; esophageal varices in disease classified elsewhere, with bleeding; esophageal varices with bleeding
Parent terms: is a portal hypertension; is a esophageal disease; is a vein disease
